# DNAJC12

Organism: Homo sapiens
Source: miEAA, miRTarBase mature

microRNAs (1):
- hsa-miR-26b-5p
